Granule cell, Skin
Homo sapiens, CellMarker 2.0

Cell Ontology: CL:0000120
Papers: A Single-Cell Transcriptomic Atlas of Human Skin Aging. Developmental cell 2020 (PMID 33238152)
Tissue: Skin
Condition: normal

Marker genes (1):
- FLG (filaggrin): experiment (PMID 33238152)
